Transcription factor: ASCL3 (achaete-scute family bHLH transcription factor 3)
Species: Homo sapiens
Database: ChEA3, ARCHS4 co-expression library
Content: the 300 genes whose expression follows the factor's most closely across public RNA-seq samples

Co-expressed genes (300):
BNIP3P7 CCDC190 CCNB2P1 SRSF10P1 CCDC17 MUC4 DPEP3 OR1I1 PLEKHS1 LRRC46 SLC22A24 DNAI2 TRPC2 CXCL17 TSPAN1 WFDC2 MS4A8 BPIFB1 CAPSL MTHFR RSPH1 CHST9 WDR38 ZMYND10 DTX2
CFAP73 DNAAF1 ODAD3 CCDC78 CFAP45 CIBAR2 FOXJ1 DRC1 OR2A41P TMEM190 MUC5AC GAS2L2 KCNQ1 SPATA18 DNAI1 LOC102723475 HS3ST1 ODAD1 DRC7 MSMB TUBA4B TEKT1 MAP3K19 SNTN DTHD1
MUC16 FANK1 LDLRAD1 ADH7 TCTA ALDH3A1 DCDC2B LRRC23 CDHR3 SLC20A1P2 ROPN1L WDR87 CYP2F1 CFAP100 SPAG6 CLXN CD164L2 SLC44A4 TPPP3 ZDHHC23 CAPS STOML3 LRRC10B APOBEC4 MORN5
DNAJA4 CCDC33 CYP4B1 TSNAX-DISC1 NWD1 CBX1P3 UBXN10 ANKRD66 DNAH12 CCNO VWA3B FAM216B RSPH4A MUC20 SAXO2 CFAP126 RSPH10B GHRH ATP2C2 LRRC71 TMPRSS4 PLEKHG7 ZBTB7C DHRS9 SPEF1
BAG3 CFAP65 CFAP44 DNAH6 SPAG17 TEKT4 ALDH3B1 PRR29 CFAP157 FAM81B CARD9 KLF5 CIMAP3 DUOX1 ARMC3 MAPK15 DYNLRB2 IGHVIII-67-2 DPP3P1 H2BP1 SLPI ELF3 HNRNPCP9 DRC3 CDC20B
OTUD1 CLIC6 ST6GALNAC1 PTPRJ TMEM231 CACNG6 SLC22A4 TTC21A DNAJB1 CFAP61 DNAH2 CFAP52 DDX51 AQP5 CIMIP2B CFAP77 TLR1 YPEL5P1 JDP2 ADGB FHAD1 DNAH10 MUC1 GSTA2 CFAP70
TRIM29 CROCC2 LRRC18 ALOX15 CFAP43 ECT2L NHLRC4 CYP2B7P CFAP57 SERPINB11 DNAH3 ZBBX SRPX2 VDAC2P4 SPDYE6 IER2 DNAAF3 CDH12P2 DNALI1 IFT172 ODAD2 NEK10 CCDC146 KCNRG CFAP46
CDY5P CDY9P MARCHF10 MKNK1 EEF1A1P3 FOXI1 RUBCN CFAP263 CFAP91 VWA3A CNGA4 HYDIN ZNF747 GALNT3 CRACDL PRR15 DUSP1 PPATP2 DUOXA1 TSPAN19 CELSR1 CDS1 MTCYBP20 AQP3 CFAP144
SCGB3A1 PAX9 RPRD1B USP9YP27 ORAI2 HHAT TMX2 PLK3 DNAI3 CYP7B1 CCDC60 CETN2 MCIDAS SERPINB13 ADGRF1 CFAP184 BBOF1 EFHC1 AGGF1P5 COQ6 CDHR4 AGBL2 SPEF2 ZFP36L1 ANKDD1B
DRC2 BAIAP2L1 TTLL9 SPAG1 TRIM51DP SCGB1A1 ELOCP26 DISP1 FOXN1 IFT38 DISC1 DEXI SUMF1 DLEC1 DNAH9 CROCC SRD5A2 FXYD3 GADD45G PALD1 DNAH7 EYA2 GSTA1 ODAD4 RABL2A
DYDC2 DNAH5 ERN2 FER1L6 ADORA3 TMC4 KIAA2012 SCNN1A PLA2G12AP2 PRDX5 SCNN1B SEMA4B SPAG8 PICK1 RABL2B SH3PXD2B CAPN9 ARL2BPP7 CALML4 KATNIP D2HGDH CFAP99 EFHB DUX4L50 ERICH3
TSNAXIP1 ZNF750 MFSD6 CICP12 RAB36 CPXCR1 BPIFA1 KLHDC7A UBQLN4 AGR2 TIPE1 SERPINB3 DZIP1L RP1 ELL2P1 ZSCAN31 TTC29 SLC2A9 BAIAP2 AK7 TUBB4B AK8 RPL7L1P10 RIBC1 AGR3
